Disease: median neuropathy
Species: Homo sapiens
Database: Alliance of Genome Resources disease annotations
Description: Disease involving the median nerve, from its origin at the BRACHIAL PLEXUS to its termination in the hand. Clinical features include weakness of wrist and finger flexion, forearm pronation, thenar abduction, and loss of sensation over the lateral palm, first three fingers, and radial half of the ring finger. Common sites of injury include the elbow, where the nerve passes through the two heads of the pronator teres muscle (pronator syndrome) and in the carpal tunnel (CARPAL TUNNEL SYNDROME).
Identifier: DOID:571
Synonyms: Distal Medial Neuropathies; Distal Medial Neuropathy; Median Nerve Disease; Median Nerve Diseases; Median Nerve Neuralgia; Median Nerve Neuralgias
Parent terms: is a mononeuritis of upper limb and mononeuritis multiplex
Child terms with annotated genes: carpal tunnel syndrome (2)
Evidence codes: IEA electronic annotation

Associated genes (15):
- ERBB4 (erb-b2 receptor tyrosine kinase 4): marker via orthology, IEA based on Erbb4 (Rno)
- EGFR (epidermal growth factor receptor): marker via orthology, IEA based on Egfr (Rno)
- MT1A (metallothionein 1A): marker via orthology, IEA based on Mt1a (Rno), Mt2 (Rno)
- MT1X (metallothionein 1X): marker via orthology, IEA based on Mt1a (Rno), Mt2 (Rno)
- NRG1 (neuregulin 1): marker via orthology, IEA based on Nrg1 (Rno)
- MT1E (metallothionein 1E): marker via orthology, IEA based on Mt2 (Rno)
- MT3 (metallothionein 3): marker via orthology, IEA based on Mt3 (Rno)
- MT1F (metallothionein 1F): marker via orthology, IEA based on Mt1a (Rno), Mt2 (Rno)
- MT1L (metallothionein 1L (pseudogene)): marker via orthology, IEA based on Mt1a (Rno), Mt2 (Rno)
- NPY (neuropeptide Y): marker via orthology, IEA based on Npy (Rno)
- MT1H (metallothionein 1H): marker via orthology, IEA based on Mt1a (Rno), Mt2 (Rno)
- MT1B (metallothionein 1B): marker via orthology, IEA based on Mt2 (Rno)
- ERBB2 (erb-b2 receptor tyrosine kinase 2): marker via orthology, IEA based on Erbb2 (Rno)
- ERBB3 (erb-b2 receptor tyrosine kinase 3): marker via orthology, IEA based on Erbb3 (Rno)
- MT2A (metallothionein 2A): marker via orthology, IEA based on Mt2 (Rno)

Further genes annotated to more specific terms (2):
COMP, TTR
